Organism: Homo sapiens
Source: GenCC gene-disease validity submissions

Genes (1):
- EMILIN1 (elastin microfibril interfacer 1): definitive (autosomal recessive, ClinGen) PMID:36351433 PMID:40062121; strong (autosomal recessive, PanelApp Australia) PMID:36351433

Disease: arterial tortuosity-bone fragility syndrome
Identifier: MONDO:0971179
